# complement component C5a signaling pathway

Organism: Mus musculus
Source: Gene Ontology annotations
Aspect: biological process
Evidence codes: IEA electronic annotation; IMP mutant phenotype; ISO sequence orthology

A G protein-coupled receptor signaling pathway initiated by a C5a component of the complement pathway binding to a complement receptor, and ending with regulation of a downstream cellular process. C5a is a peptide derived from the C5 complement factor.

Genes annotated directly (4):
- Blvra (biliverdin reductase A): acts upstream of or within, IMP PMID:30952817
- C3ar1 (complement component 3a receptor 1): involved in, IEA
- C5ar1 (complement component 5a receptor 1): involved in, IEA; ISO
- C5ar2 (complement component 5a receptor 2): involved in, IEA

Identifier: GO:0038178
Synonyms: complement component C5a-induced signaling pathway
Parent terms: is a complement receptor mediated signaling pathway; is a G protein-coupled receptor signaling pathway
